Gene set: Kaposi's sarcoma
Species: Homo sapiens
Database: Enrichr library Jensen DISEASES
Set type: genes associated with a disease
Resource: http://diseases.jensenlab.org/

Genes (9):
- EFNA2 (ephrin A2)
- RBM15B (RNA binding motif protein 15B)
- CHMP6 (charged multivesicular body protein 6)
- MED12 (mediator complex subunit 12)
- VTRNA1
- DNAJC28 (DnaJ heat shock protein family (Hsp40) member C28)
- DDX39B (DExD-box helicase 39B)
- ZNF426 (zinc finger protein 426)
- CCR8 (C-C motif chemokine receptor 8)
